Organism: Caenorhabditis elegans
Source: WormBase phenotype annotations

Genes whose perturbation gives this phenotype (16):
- chk-2 (Serine/threonine-protein kinase chk-2): (RNAi) WBPaper00004767
- chkr-2 (non-specific serine/threonine protein kinase): (RNAi) WBPaper00004767
- him-14 (MutS protein homolog him-14): (allele) WBPaper00003779; (allele) WBPaper00061682
- him-3 (HORMA domain-containing protein): (RNAi) WBPaper00003675
- him-8 (C2H2-type domain-containing protein): (allele) WBPaper00066950
- nos-2 (Nanos-type domain-containing protein): (allele) WBPaper00003779
- syp-1 (uncharacterized protein): (RNAi) WBPaper00044282
- syp-2 (Biogenesis of lysosome-related organelles complex 1 subunit 1): (RNAi) WBPaper00044282
- syp-3 (Synaptonemal complex protein 3): (RNAi) WBPaper00030764; (RNAi) WBPaper00044282
- T07G12.20: (allele) WBPaper00066950
- tim-1 (Protein timeless homolog): (allele) WBPaper00005919
- zhp-1 (Zip homologous protein 1): (allele) WBPaper00053811
- zhp-2 (Zip homologous protein 2): (allele) WBPaper00053811
- zhp-3 (Zip homologous protein 3): (allele) WBPaper00032296; (allele) WBPaper00053811
- zhp-4 (Zip homologous protein 4): (allele) WBPaper00053811
- zim-2 (C2H2-type domain-containing protein): (allele) WBPaper00066950

Phenotype: crossover defective
Animals exhibit defects in the number or extent of connections between chromatids that occur during the process of genetic material exchange between homologous segments of non-sister chromatids.
Identifier: WBPhenotype:0001814
Parent terms: is a meiotic chromosome organization variant
